Set: regulation of phagocytosis, engulfment (GO:0060099)
Species: Caenorhabditis elegans
Database: WormEnrichr library GO Biological Process AutoRIF Predicted zscore
Set type: genes predicted for the term from their co-expression with genes already linked to it

Genes (200):
abi-1, acly-2, acs-13, acs-4, aka-1, apr-1, apx-1, B0511.12, bath-40, C01F1.6, C06A1.4, C10G11.6, C27D9.1, C32D5.10, C50B6.3, C50E3.5, car-1, cbd-1, cdc-48.1, cept-2, cey-2, cgh-1, chs-1, clk-2, cpar-1,
cpb-3, cpg-1, cpg-2, crml-1, cye-1, cyld-1, cyp-31A2, D1044.6, dab-1, dagl-2, daz-1, dgk-4, dgtr-1, dna-2, efa-6, efr-3, egg-1, egg-2, egg-3, egg-4, egg-6, elli-1, F13B12.6, F19B10.5, F26F2.7,
F31F6.1, F31F6.2, F31F6.3, F33E11.3, F41H10.3, F43D2.2, F45F2.10, F53C11.5, F53F8.5, F54D11.3, F54E12.2, F55A11.7, F56C9.10, fcho-1, gfat-1, gfat-2, gla-3, gld-1, gld-3, gld-4, gldi-2, gln-5, glp-1, gsox-1, gyg-2,
hpo-40, hrde-1, hum-1, ifet-1, ikke-1, ima-2, inpp-4B, inpp-5K, K09E3.7, K11H3.4, K12D12.5, kca-1, kin-4, larp-5, lat-1, let-711, lin-36, lin-41, lin-45, lip-1, lotr-1, M01B12.4, M04F3.5, M106.2, maco-1,
maph-1.2, mask-1, mel-28, memi-1, memi-2, memi-3, mex-1, mex-5, mip-2, mre-11, mrp-4, mrp-7, msh-6, nefr-1, nemp-1, nfx-1, nhl-2, nmy-2, nos-1, nos-3, npp-14, npp-7, npp-9, nprt-1, nte-1,
ntl-2.2, oma-2, oops-1, par-3, par-4, parp-1, perm-1, pgap-1, pipp-4P, plk-3, pod-1, pold-1, ppm-1.A, pqn-20, pqn-59, ptc-1, puf-10, puf-11, puf-3, puf-5, puf-8, pup-2, pygl-1, R04D3.3, R10H10.7,
rbm-26, rcor-1, rev-3, rme-2, rnp-8, rskn-1, samp-1, scav-2, sel-5, slfl-5, slmp-1, sqv-1, sqv-5, srgp-1, sumv-1, T07C4.3, T09F3.2, T19B4.5, T23B12.6, T24D1.3, tbcd-1, tcc-1, uba-1, ubxn-3, ubxn-6,
unc-71, usp-4, vab-1, vacl-14, vbh-1, vha-7, vps-35, W04A8.6, wago-1, wago-4, wdr-5.3, wip-1, xnd-1, Y41D4B.4, Y50D7A.8, Y56A3A.16, Y57A10A.31, Y59A8B.21, Y65A5A.2, zif-1, ZK688.5, ztf-20, zwl-1, zyg-11, zyg-9
